PMC2796172__F2
Homo sapiens, Harmonizome dataset PFOCR Pathway Figure Associations 2024

Temporal Proteome and Lipidome Profiles Reveal Hepatitis C Virus-Associated Reprogramming of Hepatocellular Metabolism and Bioenergetics (Pathway Figure Optical Character Recognition, )

Study: PMC2796172
Link: https://pfocr.wikipathways.org/figures/PMC2796172__F2.html
Set type: pathway
Association: protein-pathway associations extracted from figures in published literature
Measurement: association by literature curation

Genes (48):
AADAC FH PGAM1 PDHA1 GLUD1 TMEM97 ACOX1 ACADVL ACADM PKLR DECR1 HADHB TG PCK2 AK3 MDH2 ACACA NSDHL TALDO1 ALDOA FASN DLAT PC ALDH4A1 IDI1
PGK1 FABP1 MDH1 TKT POLD1 LDHA GLS PGD ECH1 SCP2 ECHS1 IDH3A TPI1 IDH2 OAT ITPA CS GOT2 GPI OPLAH NME2 ENO1 AK4
